# oxaloacetate transport

Organism: Candida albicans SC5314
Source: Gene Ontology annotations
Aspect: biological process
Evidence codes: IBA biological aspect of ancestor

The directed movement of oxaloacetate, the anion of oxobutanedioic acid, into, out of or within a cell, or between cells, by means of some agent such as a transporter or pore.

Genes annotated directly (1):
- CAALFM_C603390WA (uncharacterized protein): involved in, IBA

Identifier: GO:0015729
Parent terms: is a C4-dicarboxylate transport
